# proton channel activity

Organism: Rattus norvegicus
Source: Gene Ontology annotations
Aspect: molecular function
Evidence codes: IBA biological aspect of ancestor; IEA electronic annotation; ISO sequence orthology; ISS sequence or structural similarity

Enables the facilitated diffusion of a hydrogen ion (by an energy-independent process) involving passage through a transmembrane aqueous pore or channel without evidence for a carrier-mediated mechanism.

Genes annotated directly (10):
- Asic5 (acid sensing ion channel subunit family member 5): enables, IEA; ISO
- Atp5mc1 (ATP synthase membrane subunit c locus 1): enables, ISS
- mt-Atp6 (ATP synthase 6, mitochondrial): enables, ISS; IEA; ISO
- Otop1 (otopetrin 1): enables, IEA; ISS; IBA; ISO
- Otop2 (otopetrin 2): enables, IEA; IBA; ISO
- Otop3 (otopetrin 3): enables, IEA; IBA; ISO
- Slc4a11 (solute carrier family 4 member 11): enables, IEA; ISO
- Slc7a11 (solute carrier family 7 member 11): enables, ISO
- Sting1 (stimulator of interferon response cGAMP interactor 1): enables, ISS; IEA; ISO
- Tmem175 (transmembrane protein 175): enables, IEA; ISS; ISO

Further genes annotated to more specific terms (16):
- Atp5pd (ATP synthase peripheral stalk subunit d)
- Atp5f1b (ATP synthase F1 subunit beta)
- Atp5mg (ATP synthase membrane subunit G)
- Atp5mf (ATP synthase membrane subunit f)
- Hvcn1 (hydrogen voltage-gated channel 1)
- mt-Atp8 (ATP synthase 8, mitochondrial)
- Atp5f1a (ATP synthase F1 subunit alpha)
- Atp5f1c (ATP synthase F1 subunit gamma)
- LOC100361879 (ATP synthase subunit epsilon, mitochondrial-like)
- Atp5me (ATP synthase membrane subunit e)
- Atp5po (ATP synthase peripheral stalk subunit OSCP)
- Atp5pb (ATP synthase peripheral stalk-membrane subunit b)
- Taf3 (TATA-box binding protein associated factor 3)
- Atp5f1e (ATP synthase F1 subunit epsilon)
- Atp5f1d (ATP synthase F1 subunit delta)
- Atp5pf (ATP synthase peripheral stalk subunit F6)

Identifier: GO:0015252
Synonyms: hydrogen ion channel activity
Parent terms: is a monoatomic cation channel activity; is a proton transmembrane transporter activity
Child terms with annotated genes: voltage-gated proton channel activity (1); proton-transporting ATP synthase activity, rotational mechanism (16)
